# CARBARSONE

Organism: Homo sapiens
Source: Probes & Drugs

Targets (6):
- TGR: biochemical pActivity 4.3
- MEN1 (menin 1): biochemical pActivity 4.4
- PTPN11 (protein tyrosine phosphatase non-receptor type 11): biochemical pActivity 5.4
- LMNA (lamin A/C): biochemical pActivity 7.2
- KMT2A (lysine methyltransferase 2A): biochemical pActivity 4.4
- ALDH1A1 (aldehyde dehydrogenase 1 family member A1): biochemical pActivity 4.5
